Organism: Rattus norvegicus
Source: Gene Ontology annotations
Aspect: biological process
Evidence codes: IDA direct assay; IEA electronic annotation; IMP mutant phenotype; ISO sequence orthology; ISS sequence or structural similarity

Genes annotated directly (7):
- Mir103a1 (microRNA 103a-1): acts upstream of or within, ISO
- Mir143 (microRNA 143): acts upstream of or within, ISO
- Ghrl (ghrelin and obestatin prepropeptide): involved in, IDA PMID:14551228
- Trpm4 (transient receptor potential cation channel, subfamily M, member 4): involved in, IMP PMID:23081848
- Mir103a2 (microRNA 103a-2): acts upstream of or within, ISO
- Pparg (peroxisome proliferator-activated receptor gamma): acts upstream of, ISO
- Nsrp1 (nuclear speckle splicing regulatory protein 1): involved in, ISS; ISO

Genes annotated directly: involved in, ISO (5):
- Akt2 (AKT serine/threonine kinase 2)
- Ccdc18 (coiled-coil domain containing 18)
- Lpl (lipoprotein lipase)
- Nr1h4 (nuclear receptor subfamily 1, group H, member 4)
- Sirt1 (sirtuin 1)

Genes annotated directly: involved in, IEA; ISO (4):
- Prkaa1 (protein kinase AMP-activated catalytic subunit alpha 1)
- Sack1a (scaffolding CK1 anchoring protein A)
- Sh3pxd2b (SH3 and PX domains 2B)
- Sorl1 (sortilin related receptor 1)

GO term: positive regulation of adipose tissue development
Any process that activates or increases the frequency, rate or extent of adipose tissue development.
Identifier: GO:1904179
Synonyms: up regulation of adipose tissue development; up-regulation of adipose tissue development; upregulation of adipose tissue development
Parent terms: is a positive regulation of developmental process; is a positive regulation of multicellular organismal process; is a regulation of adipose tissue development
Regulates: positively regulates adipose tissue development
